HMDB Metabolites of Enzymes
Organism: Homo sapiens
Source: Harmonizome
Biomolecular interactions between metabolites and proteins, such as processing enzymes, curated from literature

## 2-Chloro-5-methylmaleylacetate
An oxo carboxylic acid that has formula C7H7ClO5. (Chemical Entities of Biological Interest Ontology, CHEBI_81656)
Genes: CMBL

## cis-3-Chloro-2-propene-1-ol
Genes: ADH5

## xi-Norepinephrine
Genes: DBH

## Fructosamine
Genes: FN3K, FN3KRP, TDG

## Phosphocreatine
Genes: CKB, CKM, CKMT1A, CKMT2

## Sulpiride
Genes: BCHE, DRD2, DRD3

## Molybdopterin
A molybdopterin that is the O-phospho derivative of [(5aR,8R,9aR)-2-amino-4-oxo-6,7-disulfanyl-3,5,5a,8,9a,10-hexahydro-4H-pyrano[3,2-g]pteridin-8-yl]methanol. (Chemical Entities of Biological Interest Ontology, CHEBI_44074)
Genes: AOX1, GPHN, MOCOS, MOCS2, MOCS3, XDH

## Mequitazine
Genes: CYP2D6, CYP3A4, HRH1

## Ajmaline
Genes: CYP2D6, SCN5A

## Cefepime
A cephalosporin bearing (1-methylpyrrolidinium-1-yl)methyl and (2Z)-2-(2-amino-1,3-thiazol-4-yl)-2-(methoxyimino)acetamido groups at positions 3 and 7, respectively, of the cephem skeleton. (Chemical Entities of Biological Interest Ontology, CHEBI_478164)
Genes: SLC15A1, SLC15A2, SLC22A5

## Methylergonovine
Genes: CYP3A4, DRD1

## LysoPE(0:0/18:2(9Z,12Z))
Genes: ENPP2

## Methylscopolamine
Genes: CHRM1, CHRM2, CHRM3

## Lipoamide
A monocarboxylic acid amide resulting from the formal condensation of the carboxy group of lipoic acid with ammonia. (Chemical Entities of Biological Interest Ontology, CHEBI_17460)
Genes: BCKDHA, DLD, GLDC, OGDH, PDHA1

## Omeprazole
A racemate comprising equimolar amounts of (R)- and (S)-omeprazole. (Chemical Entities of Biological Interest Ontology, CHEBI_7772)
Genes: ATP4A, CYP1A2, CYP2C19, CYP3A4

## Remikiren
A N-acyl-amino acid that has formula C33H50N4O6S. (Chemical Entities of Biological Interest Ontology, CHEBI_8803)
Genes: REN

## 1-Pyrroline-4-hydroxy-2-carboxylate
Genes: DAO

## (S)-ethylmalonyl-CoA
Genes: ECHDC1, MCEE

## Diadenosine hexaphosphate
Genes: NUDT10, NUDT11, NUDT3

## Piperacillin
A penicillin that has formula C23H27N5O7S. (Chemical Entities of Biological Interest Ontology, CHEBI_8232)
Genes: SLC22A6

## R-Methylmalonyl-CoA
The (R)-enantiomer of methylmalonyl-CoA. (Chemical Entities of Biological Interest Ontology, CHEBI_15465)
Genes: MCEE, MMUT

## Lansoprazole
A sulfoxide that has formula C16H14F3N3O2S. (Chemical Entities of Biological Interest Ontology, CHEBI_6375)
Genes: ATP4A, CYP2C19, CYP2C9

## N6-Galacturonyl-L-lysine
Genes: UGT1A1, UGT1A4, UGT1A6, UGT1A9, UGT2B4, UGT2B7

## Arsenite
An arsenite ion resulting from the removal of all three protons from the hydroxy groups of arsenous acid. (Chemical Entities of Biological Interest Ontology, CHEBI_29866)
Genes: AS3MT, GET3

## Ganglioside GA1 (d18:1/22:0)
Genes: GLB1, LCT, ST3GAL5

## Dactinomycin
Genes: ABCB1, ABCC1, ABCC6, ABCG2, SLC22A5

## Tripelennamine
Genes: CYP2D6, HRH1

## Granisetron
Genes: CYP1A1, CYP2D6, CYP3A4, CYP3A5, HTR3A

## P1,P4-Bis(5'-uridyl) tetraphosphate
A pyrimidine ribonucleoside 5'-tetraphosphate compound having 5'-uridinyl residues at the P(1)- and P(4)-positions. (Chemical Entities of Biological Interest Ontology, CHEBI_27791)
Genes: NUDT2

## (+)-7-Isojasmonic acid CoA
An organic molecule that has formula C33H52N7O18P3S. (Chemical Entities of Biological Interest Ontology, CHEBI_80460)
Genes: ACAA1

